# regulation of Arp2/3 complex-mediated actin nucleation

Organism: Saccharomyces cerevisiae S288C
Source: Gene Ontology annotations
Aspect: biological process
Evidence codes: IDA direct assay

Any process that modulates the frequency, rate or extent of actin nucleation mediated by the Arp2/3 complex and interacting proteins.

Genes annotated directly (2):
- SLA1 (cytoskeletal protein-binding protein SLA1): involved in, IDA PMID:22973053
- LAS17 (actin-binding protein LAS17): involved in, IDA PMID:22973053

Complexes and other annotated entities (1):
- SLAC complex: involved in, IDA PMID:22973053

Further genes annotated to more specific terms (13):
- MYO5 (myosin 5)
- SLA2 (Sla2p)
- VRP1 (Vrp1p)
- LSB1 (Lsb1p)
- BBC1 (Bbc1p)
- MYO3 (myosin 3)
- CMD1 (calmodulin)
- PAN1 (actin cytoskeleton-regulatory complex protein PAN1)
- CRN1 (coronin)
- AIM7 (Aim7p)
- ABP1 (Abp1p)
- ARC40 (Arc40p)
- PIN3 (Pin3p)

Identifier: GO:0034315
Parent terms: is a regulation of actin nucleation
Regulates: regulates Arp2/3 complex-mediated actin nucleation
Child terms with annotated genes: negative regulation of Arp2/3 complex-mediated actin nucleation (7); positive regulation of Arp2/3 complex-mediated actin nucleation (9)
